Organism: Mus musculus
Source: miEAA, miRTarBase mature

microRNAs (1):
mmu-miR-136-5p

microRNA set: Tspan3
